RGS9BP (Homo sapiens): relations recorded in MSigDB transcription factor motif sets

RGS9BP has its expression controlled by ESR1; GTF3A; MAZ; MEF2A; SP1.